Organism: Homo sapiens
Source: ChEA3 tissue library, fibroblast
Content: genes co-expressed with the factor in samples of this tissue

Co-expressed genes (300):
TMEM184A ZNF385C BOLA2 CMTM7 CCDC74BP1 EIF2S2P4 CNTD1 CIITA GS1-393G12.13 TAF10 GEMIN6 SPINK9 P2RX5-TAX1BP3 EME1 DALRD3 PCSK7 SNRNP35 POLR1G CISD3 RP11-54D18.4 CHRNE CD72 RP11-315D16.2 PURA MT-ND6
SRPK2P1 NDUFAF3 UBXN11 PTGES3L RPL35A QTGAL FAM110A RAD9A RP11-47I22.4 CENATAC SCNM1 CIMIP2A C12orf43 LSMEM2 DEGS2 GPAT4 RNF39 CAPS PIPSL CLNK BRICD5 TREX2 PTCD1 NME6 CATSPERH
UPF3AP3 ZDHHC24 EIF2S2P2 MRPL20 PLTP GPR62 RNASEK-C17orf49 MXD3 CCDC174 RMND5B CCDC59 DLEC1 DOC2A WDR55 PHYKPL CCDC107 OPA3 FTH1P4 CA5A CMB9-22P13.1 RP11-432F4.2 METRN RP11-449H3.3 DNASE2 FBXO27
SLC39A4 MRNIP RPS26 MTND6P4 MTND6P3 MMP24OS NUFIP1P1 ZNF20 C5AR2 ORAI2 RRAGC CEP89 KB-1027C11.4 ATP2A1 BCAS4 OGG1 FUZ AGBL5 RP11-159H20.3 EPC1 ACBD7 SPN GGNBP2 AC007192.4 RPL12P19
RNF216P1 RPL23AP95 SUPT4H1 CAPN12 MTND5P7 PEX26 RPF2 AGBL1 ATP5MF LYAR CDHR4 LRTOMT RP1-37E16.12 AC008565.1 HOXC9 BCL2L15 ARPC5L ZNF785 FAM149B1 ITFG2 NSRP1 P2RX4 NDUFA1 MEFV YIPF2
THAP3 IZUMO2 BDH1 C2orf81 RNASEH2C RGS12 KLHL26 SLC19A3 CFHR1 RPL5P9 MMP24 TMEM79 AD000671.6 AC141586.5 DMAC2L STAG3L2 HSPE1P2 SCIMP FAM161B P2RX3 KIR3DX1 CHST12 FHIT LYRM2 SLC30A3
RP11-1099M24.7 RABEPK TRAPPC5 RP11-745O10.4 TCHP WDR83 RPL21P122 STAB1 KLK2 MRPL51 DHODH AP4M1 TMEM40 POLR2J2 GSTZ1 ABCB9 EMG1 ACOT11 LA16C-431H6.6 TREH RP11-791G16.4 RNF125 RP11-307A17.2 SNX22 GALT
RP11-44D5.1 STOML1 RP11-345J4.5 MYO15A IZUMO1 ATAD3C UQCC2 EIF5B NDUFA6 DGCR6 OR2A25 GOSR1 FSCN3 RAB24 ZNF8 DGAT1 RPL23AP57 ZNF713 LTO1 ARHGEF15 AL928654.7 AP4S1 TSLIG3C NARF ZDHHC14
FIBP LINC02210 CWF19L2 NEIL1 PRPF40A SWSAP1 RPLP1 DDTL LLPH MRI1 DNASE1L3 FAM133DP PLD4 RP11-58E21.1 TMEM223 DHRS7B RFX4 COX6B2 CEACAM8 ATP6V0E1 TRUB2 CIDEB NR1I3 RP11-443I9.1 CASP10
CCDC34 PTGDR2 ZBTB3 GNLY UNGP1 PXMP4 C15orf40 AC073065.3 SLC35G5 HINFP PLEKHD1 NIBAN3 SRRM1P3 RP11-341D18.2 ASPSCR1 PCMTD1P2 RP11-2I17.1 POFUT4 RCL1 FAM78A MLPH LDLRAD2 SLAMF6 HMOX2 RP11-23E10.4
TMEM191C ASB15 RP11-542C16.2 SYT5 ZNF276 RPS6KA5 DPH1 RRP15 KRTAP2-3 PAAF1 KLRD1 CHRNA7 SEC62 HSD17B1 ARL14EP RCSD1 MYL10 NDUFA3 SVOP MTND1P2 GUSBP5 ABCA13 DAQB-143M3.10 ZNF616 SPRYD4
FAM153CP FAM204A HAMP RNF115 RPL23AP31 SYTL1 FAAP24 ZNF793 DNAAF1 B3GNT4 EIF2S2 CNNM2 ERP29 PTGR2 SLFN12L EIF4A1P13 THOC2 PTK6 A1BG RP11-648O15.1 ANKRD19P LYRM7 GS1-309P15.4 DAND5 SLC52A1

Transcription factor: ZNF526 (zinc finger protein 526)
